# thalassemia

Organism: Rattus norvegicus
Source: Alliance of Genome Resources disease annotations
Evidence codes: IEA electronic annotation

A microcytic anemia characterized by decreased synthesis of one or more hemoglobin polypeptide chains.

Associated genes (5):
- Gstm1 (glutathione S-transferase mu 1): implicated via orthology, IEA based on GSTM1 (Hsa)
- Gstm2 (glutathione S-transferase mu 2): implicated via orthology, IEA based on GSTM1 (Hsa)
- Il1b (interleukin 1 beta): marker via orthology, IEA based on IL1B (Hsa)
- Ppp1r15a (protein phosphatase 1, regulatory subunit 15A): implicated via orthology, IEA based on Ppp1r15a (Mmu)
- Tnf (tumor necrosis factor): marker via orthology, IEA based on TNF (Hsa)

Further genes annotated to more specific terms (39):
- Gsr (glutathione-disulfide reductase)
- Klf1 (KLF transcription factor 1)
- Pon1 (paraoxonase 1)
- Hba-a3 (hemoglobin alpha, adult chain 3)
- Hbs1l (HBS1-like translational GTPase)
- Hba-a1 (hemoglobin alpha, adult chain 1)
- Apoe (apolipoprotein E)
- Tert (telomerase reverse transcriptase)
- RT1-Bb (RT1 class II, locus Bb)
- Hp (haptoglobin)
- Hbg1 (hemoglobin subunit gamma 1)
- Apob (apolipoprotein B)
- RT1-B (RT1 class II, locus B)
- Col1a1 (collagen type I alpha 1 chain)
- Lbr (lamin B receptor)
- Mdfic (MyoD family inhibitor domain containing)
- Hbbl1 (hemoglobin subunit beta like 1)
- Hamp (hepcidin antimicrobial peptide)
- Hba-a2 (hemoglobin alpha, adult chain 2)
- Hbb-b1 (hemoglobin, beta adult major chain)
- Gpx1 (glutathione peroxidase 1)
- Hfe (homeostatic iron regulator)
- Il1a (interleukin 1 alpha)
- Hbb-bt (hemoglobin, beta adult t chain)
- Piezo1 (piezo-type mechanosensitive ion channel component 1)
- Alb (albumin)
- Gh1 (growth hormone 1)
- Gata1 (GATA binding protein 1)
- Hbe2 (hemoglobin, epsilon 2)
- Gstt1 (glutathione S-transferase theta 1)
- Sftpa1 (surfactant protein A1)
- Ephb4 (EPH receptor B4)
- Bcl11a (BCL11 transcription factor A)
- Cfb (complement factor B)
- Ins2 (insulin 2)
- Igfbp3 (insulin-like growth factor binding protein 3)
- Ins1 (insulin 1)
- Il6 (interleukin 6)
- Atrx (ATRX, chromatin remodeler)

Identifier: DOID:10241
Synonyms: sickle-cell thalassemia with crisis; sickle-cell thalassemia without crisis; thalassemia Hb-S disease with crisis; thalassemia Hb-S disease without crisis; thalassemias
Parent terms: is a microcytic anemia; is a hemoglobinopathy; is a genetic disease
Child terms with annotated genes: alpha thalassemia (15); beta thalassemia (29); Delta-Thalassemia (5)
